# BDBM108945

Organism: Homo sapiens
Source: Probes & Drugs

Targets (6):
- ACVR1 (activin A receptor type 1): biochemical pActivity 6.17
- ACVR1B (activin A receptor type 1B): biochemical pActivity 5.49
- ACVRL1 (activin A receptor like type 1): biochemical pActivity 7.96
- BMPR1A (bone morphogenetic protein receptor type 1A): biochemical pActivity 6.69
- BMPR1B (bone morphogenetic protein receptor type 1B): biochemical pActivity 6.56
- TGFBR1 (transforming growth factor beta receptor 1): biochemical pActivity 4.94
